Organism: Rattus norvegicus
Source: Rat Genome Database disease ontology annotations
Evidence codes: ISO sequence orthology

Genes annotated directly (1):
- Pde1c (phosphodiesterase 1C): ISO from OMIM; ISO from ClinVar PMID:25741868

Disease: autosomal dominant nonsyndromic deafness 74
An autosomal dominant nonsyndromic deafness that has material basis in heterozygous mutation in the PDE1C gene on chromosome 7p14.3.
Identifier: DOID:0112165
Synonyms: autosomal dominant deafness 74; DFNA74; HEARING LOSS, AUTOSOMAL DOMINANT 74
Parent terms: is a autosomal dominant nonsyndromic deafness
